GO term: hydroxylysine kinase activity
Species: Homo sapiens
Database: Gene Ontology annotations
Description: Catalysis of the reaction: erythro-5-hydroxy-L-lysine + GTP = 5-phosphonooxy-L-lysine + GDP + 2 H+.
Identifier: GO:0047992
Parent terms: is a phosphotransferase activity, alcohol group as acceptor; is a amino acid kinase activity
Aspect: molecular function
Evidence codes: IDA direct assay; IEA electronic annotation; TAS traceable author statement

Genes annotated directly (1):
- HYKK (hydroxylysine kinase): enables, IDA PMID:22241472; TAS; IEA
